microRNA set: regulation of osteoclast differentiation (GO:0045670)
Species: Rattus norvegicus
Database: miEAA, GO Annotations indirect mature

microRNAs (5):
rno-miR-182, rno-miR-200a-3p, rno-miR-21-3p, rno-miR-433-3p, rno-miR-96-5p
